Organism: Homo sapiens
Source: Enrichr library DisGeNET
Set type: genes associated with a disease
Resource: https://www.disgenet.org

Genes (10):
- GDNF (glial cell derived neurotrophic factor)
- IL1B (interleukin 1 beta)
- IL1RN (interleukin 1 receptor antagonist)
- MT-CO2 (mitochondrially encoded cytochrome c oxidase II)
- NGF (nerve growth factor)
- PTGS2 (prostaglandin-endoperoxide synthase 2)
- SAFB (scaffold attachment factor B)
- SLC67A1 (solute carrier family 67 member 1)
- TRPV1 (transient receptor potential cation channel subfamily V member 1)
- VEGFA (vascular endothelial growth factor A)

Set: Erosive esophagitis
